Organism: Rattus norvegicus
Source: Gene Ontology annotations
Aspect: molecular function
Evidence codes: IEA electronic annotation; ISO sequence orthology; ISS sequence or structural similarity

Genes annotated directly (3):
- Zdhhc20 (zDHHC palmitoyltransferase 20): enables, ISO
- Zdhhc2 (zDHHC palmitoyltransferase 2): enables, ISS; IEA; ISO
- Zdhhc6 (zDHHC palmitoyltransferase 6): enables, ISO

Genes annotated directly: enables, ISS; IEA (4):
- Zdhhc15 (zDHHC palmitoyltransferase 15)
- Zdhhc17 (zDHHC palmitoyltransferase 17)
- Zdhhc3 (zDHHC palmitoyltransferase 3)
- Zdhhc7 (zDHHC palmitoyltransferase 7)

GO term: protein-cysteine S-stearoyltransferase activity
Catalysis of the transfer of a stearoyl (systematic name, octadecanoyl) group to a sulfur atom on the cysteine of a protein molecule, in the reaction: octadecanoyl-CoA + L-cysteinyl-[protein] = CoA + S-octadecanoyl-L-cysteinyl-[protein].
Identifier: GO:0140439
Parent terms: is a protein-cysteine S-acyltransferase activity
